Phenotype: normal ubiquinone binding
Species: Schizosaccharomyces pombe
Database: PomBase single-locus phenotype annotations
Description: A molecular function phenotype in which occurrence of ubiquinone binding by a gene product (usually a protein) in a mutant is normal (i.e. indistinguishable from wild type).
Identifier: FYPO:0003375
Synonyms: normal coenzyme Q binding
Parent terms: is a normal molecular function; is a binding phenotype

Genes whose perturbation gives this phenotype (1):
- uba1 (ubiquitin-activating enzyme E1): uba1-G307W (amino_acid_mutation, Not assayed or wild type, Other) PMID:28572513
